Set: abnormal blistering of the skin
Species: Homo sapiens
Database: Harmonizome dataset HPO Gene-Disease Associations
Description: The presence of one or more bullae on the skin, defined as fluid-filled blisters more than 5 mm in diameter with thin walls. (Human Phenotype Ontology, HP_0008066)
Link: http://compbio.charite.de/hpoweb/showterm?id=HP:0008066
Set type: phenotype
Association: gene-phenotype associations by mapping disease genes to disease phenotypes
Measurement: association by data aggregation

Genes (70):
- TGM5 (transglutaminase 5)
- PPOX (protoporphyrinogen oxidase)
- SLC39A4 (solute carrier family 39 member 4)
- KRT6B (keratin 6B)
- UROS (uroporphyrinogen III synthase)
- GATA1 (GATA binding protein 1)
- HFE (homeostatic iron regulator)
- TERC (telomerase RNA component)
- PKP1 (plakophilin 1)
- KRT1 (keratin 1)
- ATP2A2 (ATPase sarcoplasmic/endoplasmic reticulum Ca2+ transporting 2)
- MEFV (MEFV innate immunity regulator, pyrin)
- TLR4 (toll like receptor 4)
- NOP10 (NOP10 ribonucleoprotein)
- DKC1 (dyskerin pseudouridine synthase 1)
- GJB4 (gap junction protein beta 4)
- KRT6A (keratin 6A)
- SKI (SKI proto-oncogene)
- HLA-B (major histocompatibility complex, class I, B)
- CPOX (coproporphyrinogen oxidase)
- STAT3 (signal transducer and activator of transcription 3)
- DSP (desmoplakin)
- PRDM16 (PR/SET domain 16)
- ATP2C1 (ATPase secretory pathway Ca2+ transporting 1)
- TERT (telomerase reverse transcriptase)
- FERMT1 (FERM domain containing kindlin 1)
- IKBKG (inhibitor of nuclear factor kappa B kinase regulatory subunit gamma)
- GJB3 (gap junction protein beta 3)
- C4A (complement C4A (Chido/Rodgers blood group))
- HLA-DRB1 (major histocompatibility complex, class II, DR beta 1)
- ITGA3 (integrin subunit alpha 3)
- TINF2 (TERF1 interacting nuclear factor 2)
- CTC1 (CST telomere replication complex component 1)
- KRT2 (keratin 2)
- KIT (KIT proto-oncogene, receptor tyrosine kinase)
- IL23R (interleukin 23 receptor)
- KRT5 (keratin 5)
- HLA-DQB1 (major histocompatibility complex, class II, DQ beta 1)
- TAT (tyrosine aminotransferase)
- AQP5 (aquaporin 5)
- LPIN2 (lipin 2)
- USB1 (U6 snRNA biogenesis phosphodiesterase 1)
- COL7A1 (collagen type VII alpha 1 chain)
- LAMB3 (laminin subunit beta 3)
- KRT14 (keratin 14)
- RTEL1 (regulator of telomere elongation helicase 1)
- IL12RB2 (interleukin 12 receptor subunit beta 2)
- IL10 (interleukin 10)
- KRT17 (keratin 17)
- ITGB4 (integrin subunit beta 4)
- ALAD (aminolevulinate dehydratase)
- MMP1 (matrix metallopeptidase 1)
- SLC6A19 (solute carrier family 6 member 19)
- WRAP53 (WD repeat containing antisense to TP53)
- GABRD (gamma-aminobutyric acid type A receptor subunit delta)
- NHP2 (NHP2 ribonucleoprotein)
- NOD2 (nucleotide binding oligomerization domain containing 2)
- STAT4 (signal transducer and activator of transcription 4)
- KRT16 (keratin 16)
- LAMA3 (laminin subunit alpha 3)
- ITGA6 (integrin subunit alpha 6)
- PLEC (plectin)
- KCNAB2 (potassium voltage-gated channel subfamily A regulatory beta subunit 2)
- KRT10 (keratin 10)
- COL17A1 (collagen type XVII alpha 1 chain)
- DST (dystonin)
- UROD (uroporphyrinogen decarboxylase)
- JUP (junction plakoglobin)
- ECM1 (extracellular matrix protein 1)
- LAMC2 (laminin subunit gamma 2)
